Organism: Mus musculus
Source: TFLink, small- and large-scale evidence

Targets (8):
- H2-Aa (histocompatibility 2, class II antigen A, alpha)
- H2-Ab1 (histocompatibility 2, class II antigen A, beta 1)
- H2-Ob (histocompatibility 2, O region beta locus)
- H2-DMa (histocompatibility 2, class II, locus DMa)
- H2-Eb1 (histocompatibility 2, class II antigen E beta)
- H2-Ea (histocompatibility 2, class II antigen E alpha)
- H2-Oa (histocompatibility 2, O region alpha locus)
- H2-DMb1 (histocompatibility 2, class II, locus Mb1)

Transcription factor: Rfxap (regulatory factor X-associated protein)
